Organism: Mus musculus
Source: Alliance of Genome Resources disease annotations
Evidence codes: IEA electronic annotation

Associated genes (1):
- Tcap (titin-cap): implicated via orthology, IEA based on TCAP (Hsa)

Disease: hypertrophic cardiomyopathy 25
A familial hypertrophic cardiomyopathy that has material basis in heterozygous mutation in the TCAP gene on chromosome 17q12.
Identifier: DOID:0110328
Synonyms: cardiomyopathy familial hypertrophic 25; CMH25
Parent terms: is a familial hypertrophic cardiomyopathy; is a dilated cardiomyopathy
